Gene set: transcription elongation from RNA polymerase II promoter (GO:0006368)
Species: Danio rerio
Database: FishEnrichr library GO Biological Process 2018
Set type: genes annotated to a Gene Ontology biological process

Genes (11):
cdk12, cdk13, cdk9, elof1, elp2, pbrm1, pbrm1l, pcid2, polr2i, supt16h, supt5h
